Organism: Rattus norvegicus
Source: Alliance of Genome Resources disease annotations
Evidence codes: IEA electronic annotation

Associated genes (5):
- Gnptg (N-acetylglucosamine-1-phosphate transferase subunit gamma): implicated via orthology, IEA based on GNPTG (Hsa)
- Mcoln2 (mucolipin TRP cation channel 2): implicated via orthology, IEA based on Trpml (Dme)
- Mcoln3 (mucolipin TRP cation channel 3): implicated via orthology, IEA based on Trpml (Dme)
- Mcoln1 (mucolipin TRP cation channel 1): implicated via orthology, IEA based on MCOLN1 (Hsa), Trpml (Dme)
- Neu1 (neuraminidase 1): implicated via orthology, IEA based on Neu1 (Mmu)

Further genes annotated to more specific terms (5):
- Cdc42 (cell division cycle 42)
- Gnptab (N-acetylglucosamine-1-phosphate transferase subunits alpha and beta)
- Myo5a (myosin VA)
- Myo5b (myosin Vb)
- Myo5c (myosin VC)

Disease: glycoproteinosis
A mucolipidosis that is characterized by a deficiency of the enzyme alpha-N -acetyl neuraminidase (sialidase).
Identifier: DOID:3343
Synonyms: cherry red spot myoclonus syndrome; ganglioside sialidase deficiency disease; mucolipidosis type III; pseudo-Hurler disease; pseudo-Hurler diseases; Pseudo Hurler Polydystrophy
Parent terms: is a mucolipidosis; is a carbohydrate metabolic disorder; is a Metabolic Bone Diseases; is a Lysosomal Storage Diseases, Nervous System
Child terms with annotated genes: microvillus inclusion disease (4); mucolipidosis II alpha/beta (1); mucolipidosis III alpha/beta (1); mucolipidosis III gamma (1)
